cycloheximide
Homo sapiens, Harmonizome dataset GeneRIF Biological Term Annotations

A piperidine antibiotic that has formula C15H23NO4. (Chemical Entities of Biological Interest Ontology, CHEBI_27641)

Set type: biological term
Association: gene-biological term associations from literature-supported statements describing functions of genes
Measurement: association by literature curation

Genes (7):
CFLAR, MAPK3, MMP1, CASP8, HIF1A, CYP1A1, GJA8
